# chromium trioxide

Organism: Homo sapiens
Source: Harmonizome dataset CTD Gene-Chemical Interactions
Set type: chemical
Association: gene-chemical associations by manual literature curation
Measurement: association by literature curation

A chromium oxide composed of a single chromium bound (oxidation state +6) to three oxygens; the acidic anhydride of chromic acid. (Chemical Entities of Biological Interest Ontology, CHEBI_48240)

Genes (8):
ALB, MAPK1, CXCL8, JUN, CYP1A1, ATF2, CAT, NQO1

Link: http://ctdbase.org/detail.go?type=chem&acc=C028801
